# Pilomyxoid Astrocytoma

Organism: Homo sapiens
Source: Harmonizome dataset DisGeNET Gene-Disease Associations
Set type: disease
Association: gene-disease associations curated from genetic association studies
Measurement: genetic association by data aggregation from genome-wide association and other genetic association studies

Genes (15):
- ATRX (ATRX chromatin remodeler)
- BCR (BCR activator of RhoGEF and GTPase)
- BRAF (B-Raf proto-oncogene, serine/threonine kinase)
- COL1A1 (collagen type I alpha 1 chain)
- COL2A1 (collagen type II alpha 1 chain)
- DACT2 (dishevelled binding antagonist of beta catenin 2)
- FGFR1 (fibroblast growth factor receptor 1)
- IGF2BP3 (insulin like growth factor 2 mRNA binding protein 3)
- KIAA1549 (KIAA1549)
- KRAS (KRas proto-oncogene, GTPase)
- NTRK2 (neurotrophic receptor tyrosine kinase 2)
- PTPN11 (protein tyrosine phosphatase non-receptor type 11)
- RAF1 (Raf-1 proto-oncogene, serine/threonine kinase)
- SRGAP3 (SLIT-ROBO Rho GTPase activating protein 3)
- TP53 (tumor protein p53)

Link: https://www.disgenet.org/browser/0/1/0/C1519086
